# negative regulation of adenylate cyclase activity

Organism: Homo sapiens
Source: Gene Ontology annotations
Aspect: biological process
Evidence codes: IMP mutant phenotype; TAS traceable author statement

Any process that stops, prevents, or reduces the frequency, rate or extent of adenylate cyclase activity.

Genes annotated directly (10):
- GRM3 (glutamate metabotropic receptor 3): involved in, TAS PMID:8840013
- LTB4R2 (leukotriene B4 receptor 2): involved in, TAS PMID:10889186
- GNAI2 (G protein subunit alpha i2): involved in, TAS PMID:9637720
- GRM2 (glutamate metabotropic receptor 2): involved in, TAS PMID:7620613
- GABBR2 (gamma-aminobutyric acid type B receptor subunit 2): involved in, TAS PMID:10328880
- CCR2 (C-C motif chemokine receptor 2): involved in, TAS PMID:8995400
- GNAI3 (G protein subunit alpha i3): involved in, TAS PMID:7608168
- GALR1 (galanin receptor 1): involved in, TAS PMID:7524088
- AKAP5 (A-kinase anchoring protein 5): involved in, IMP PMID:20410303; IMP PMID:21771783
- EDNRB (endothelin receptor type B): involved in, TAS PMID:9556633

Identifier: GO:0007194
Synonyms: down regulation of adenylate cyclase activity; down-regulation of adenylate cyclase activity; downregulation of adenylate cyclase activity; negative regulation of adenylyl cyclase activity
Parent terms: is a negative regulation of catalytic activity; is a regulation of adenylate cyclase activity
